Organism: Caenorhabditis elegans
Source: Alliance of Genome Resources disease annotations
Evidence codes: IEA electronic annotation

Associated genes (1):
- cec-1 (Chromo domain-containing protein cec-1): marker via orthology, IEA based on CBX7 (Hsa)

Disease: clear cell adenocarcinoma
An adenocarcinoma that derives from epithelial cells which have clear cytoplasm.
Identifier: DOID:4468
Synonyms: clear cell adenocarcinomas; malignant mesonephroma; mesonephric adenocarcinoma; mesonephroid clear cell carcinoma; water-clear cell adenocarcinoma; water-clear cell carcinoma
Parent terms: is a adenocarcinoma; is a Mesonephroma
